Organism: Homo sapiens
Source: miEAA, miRTarBase mature

microRNAs (2):
hsa-miR-127-5p, hsa-miR-26b-5p

microRNA set: BLVRB
